Compound: Dithiopyr
Species: Homo sapiens
Database: DSigDB
Evidence: PubChem bioassay activity

Targets (2):
- CYP19A1 (cytochrome P450 family 19 subfamily A member 1): Potency 68.1713 uM
- NR1H4 (nuclear receptor subfamily 1 group H member 4)
